UUGGGAC
Homo sapiens, miEAA, miRBase Seed family mature

microRNAs (2):
hsa-miR-3122, hsa-miR-3913-5p
